# PMC10319845-mmc4.xlsx-149 NFKB Pos siEdown-siE Down Only

Organism: Homo sapiens
Source: Enrichr library Rummagene signatures
Set type: gene sets mined from supplementary tables of open-access papers
Resource: https://rummagene.com/

Labelled down (863):
AADAT, AAGAB, AARS1, ABCF2, ABCF2-H2BK1, ABLIM1, ACP1, ADAMTS6, ADGRG6, AEN, AGPAT5, AHCY, AIFM2, AIMP2, AJUBA, AK2, AKAP12, AKT2, AKTIP, ALDH18A1, ALDH3A2, ALKBH5, ANAPC1, ANAPC11, ANKEF1,
ANKHD1, ANKHD1-EIF4EBP3, ANKRD1, ANKRD11, ANKS3, ANXA3, AP2M1, AP2S1, AP3M1, API5, APRT, ARAP2, AREG, ARFGEF3, ARG2, ARHGAP29, ARIH2, ARL8B, ARPC1A, ASB1, ASB13, ASNS, ASNSD1, ATAD1, ATF1,
ATF3, ATF4, ATL2, ATP5F1B, ATP6V0B, AXIN1, B3GALNT2, BAG1, BCAS2, BCCIP, BCL2L13, BCL7B, BEND3, BEX1, BEX2, BIRC5, BLTP2, BLTP3A, BMS1, BOD1, BOD1L2, BRAP, BRD7, BRF2, BRIX1,
BRMS1L, BTF3L4, BUB1B, BUD23, CACYBP, CBX1, CCDC124, CCDC86, CCL20, CCN1, CCNB1, CCNC, CCND1, CCNG1, CCNH, CCT6A, CCT7, CCT8, CD2BP2, CDC25A, CDC42, CDC5L, CDCA5, CDK1, CDK2,
CDR2, CDS1, CEBPZ, CELF1, CENPV, CEP43, CFAP20, CFAP298, CHCHD2, CHCHD2P9, CHCHD3, CHD1, CHERP, CHMP3, CHORDC1, CILK1, CIPC, CITED2, CLASP2, CLDN1, CLNS1A, CLP1, CLPB, CLU, CLUH,
CMSS1, CNBP, CNN2, CNOT6, CNOT7, CNST, COA4, COA6, COA7, COQ8A, COX19, COX7C, CPA4, CREG1, CSDE1, CSF2, CTR9, CUL4A, CUTA, CWC22, CXADR, CXCL1, CXCL2, CXCL3, CYB5D1,
CYCS, CYP51A1, DARS2, DCTD, DDA1, DDHD2, DDX10, DDX18, DDX49, DDX6, DEDD2, DEK, DENR, DEPDC1, DGUOK, DHCR7, DHX15, DHX37, DKC1, DKK1, DMAC1, DNAH14, DNAJA3, DNAJC16, DNAJC5,
DNTTIP2, DPH2, DPH3, DPH3P1, DPM1, DPM2, DUSP16, DUSP5, E2F1, E2F5, EAF1, EARS2, EBNA1BP2, ECPAS, EDRF1, EEF1E1, EGLN1, EHD4, EIF2B2, EIF2B3, EIF2S1, EIF4G2, EIF5, ELOC, ELP1,
ELP5, ENOPH1, ENTPD6, ENTR1, ENY2, ESF1, ESRP2, ETF1, EXOSC5, EXPH5, EZH2, F11R, FAM13B, FAM169A, FAM53C, FANCM, FASTKD2, FBXO41, FBXW2, FEM1A, FEM1C, FERMT2, FKBP4, FKBP9, FLAD1,
FOXK2, FTO, FTSJ3, FUT1, FXR2, FYRD1, FZD3, G6PC3, GABARAPL1, GABARAPL3, GADD45B, GAR1, GART, GATC, GDA, GDE1, GEMIN5, GFPT1, GLOD4, GLRX3, GLS, GNL2, GNL3, GOLGA3, GOSR2,
GPD1L, GPKOW, GPN3, GPR87, GPRC5A, GPT2, GREM1, GRK6, GRPEL1, GRPEL2, GRWD1, GSTM3, GSTP1, GTF2H1, GTF3C2, GUF1, GULP1, H2AC4, H2AC8, H2BC11, H2BC18, H2BC26, H3C13, H3C14, H3C15,
HAUS1, HAUS2, HDAC3, HEATR1, HEATR3, HELLS, HIGD1A, HIRA, HMGA1, HMGCR, HMGCS1, HMGN2, HMOX2, HNRNPA2B1, HOOK1, HPSE, HSD17B12, HSP90AA1, HSP90AA4P, HSPA4L, HSPA8, HSPA9, HSPBP1, HUWE1, IARS1,
IER3, IFNLR1, IFRD1, IFRD2, IL12A, ILRUN, IMPA1, INSIG1, INTS10, IPO5, IPO7, IRS1, IRS2, ISCA1, ITGAE, JADE1, JMJD8, JPH1, JTB, KANSL3, KARS1, KCTD5, KDF1, KDM2A, KIAA1217,
KIF21A, KIF23, KLF4, KPNA3, KPNA4, KPNB1, KRR1, KRT18, KRT80, LARP1B, LARS2, LAS1L, LDHA, LDLRAD3, LETMD1, LIF, LIG4, LIMCH1, LIN7C, LIPG, LMO7, LONP1, LOXL3, LRATD2, LRBA,
LRRC8B, LSM3, LSM4, LSM5, LTO1, LUZP1, LYAR, LYN, MACROH2A1, MAEA, MAF1, MAFG, MAPKAPK5, MARVELD2, MAX, MCM3, MCOLN3, MCPH1, MCUR1, MDH2, MDM2, MECP2, MED10, MED22, MED4,
METAP2, METTL15, METTL15P1, METTL16, METTL2A, METTL2B, METTL5, MGST1, MICA, MICB, MICOS13, MID1, MIS12, MITF, MIX23, MKKS, MLST8, MOB1A, MPP7, MPZL3, MRFAP1, MRFAP1L1, MRM1, MRM3, MRPL11,
MRPL13, MRPL19, MRPL20, MRPL3, MRPL30, MRPL35, MRPL42, MRPL44, MRPL49, MRPS15, MRPS16, MRPS17, MRPS26, MRPS27, MSH2, MTARC1, MTFR1, MTG2, MTHFD2, MTPAP, MTUS1, MXD1, MYBBP1A, MYO1B, MYO5B,
NAA15, NAP1L1, NARS1, NARS2, NASP, NAT10, NAT9, NAXE, NCBP2, NCBP2L, NCDN, NCOA7, NDC1, NDFIP2, NECAP1, NEDD8, NET1, NEU3, NFE2L1, NFE2L3, NFIL3, NFYA, NHP2, NIP7, NIPA2,
NLE1, NLRP2, NLRP7, NOC2L, NOL11, NOL6, NOL9, NOP14, NOP16, NOP56, NPLOC4, NPM1, NPM3, NRG1, NSMF, NT5C3A, NUCLEOLIN, NUDT21, NUDT3, NUP160, NUP88, NUS1, NUTF2, OAZ2, OBI1,
OCLN, ODC1, ODR4, ORMDL1, OSBP, OSBPL11, OSGIN1, OSTC, OTUD6B, OXSR1, PA2G4, PABPC4, PACRGL, PAIP2, PAIP2B, PARD6B, PAXIP1, PCID2, PCNP, PCNX4, PDCD11, PDE12, PDIK1L, PDRG1, PDXP,
PEBP1, PEF1, PEG10, PELP1, PERP, PEX5, PFDN4, PFKFB2, PFKFB3, PFN2, PHB1, PHB2, PHF5A, PHF6, PHKA1, PICK1, PIH1D1, PIK3C2A, PIP5K1A, PITHD1, PKN1, PKP2, PLA2G12A, PLD6, PLPBP,
PLS1, PM20D2, PMAIP1, PNO1, POLA1, POLB, POLE3, POLR1B, POLR1D, POLR1G, POLR2C, POLR2D, POLR2H, POLR3E, POLR3F, POLR3H, POMP, PPA1, PPA2, PPCDC, PPIB, PPIE, PPIF, PPP1CB, PPP1R9A,
PPP2R2D, PPP4C, PPT1, PRDM4, PRDX6, PREPL, PRKACA, PRMT1, PRMT5, PRMT6, PRPF38A, PRPF4, PRPS1, PRRG1, PSEN1, PSMA2, PSMA3, PSMA5, PSMA6, PSMB7, PSMC1, PSMC3IP, PSMC5, PSMD1, PSMD11,
PSMD8, PSME3, PTBP2, PTCD3, PTDSS1, PTGES2, PTGES3, PTPN1, PTS, PUM3, PVR, PWP2, PYCR1, RAB33B, RAB3IP, RABGAP1, RAD21, RALA, RAP1GAP2, RB1CC1, RBBP9, RBIS, RBM12, RBM18, RBM19,
RBM38, RBMX, RC3H2, RDH11, REPIN1, REXO4, RFC3, RFK, RGS16, RHOB, RHOV, RIF1, RMND5A, RMND5B, RNASEH2C, RNF10, RNF103-CHMP3, RNF114, RNF41, RNF43, RNMT, RPA2, RPIA, RPL24, RPL34,
RPL35A, RPL39, RPL7, RPL8, RPL9, RPS19BP1, RPS21, RPS25, RPS29, RPS3A, RPS6KL1, RPUSD4, RRN3, RRN3P2, RRP12, RRP1B, RRP9, RSL24D1, RSRC1, RTCB, RUVBL1, SAP18, SAR1A, SAR1B, SCD,
SDE2, SEC11C, SEC22B, SEC23A, SEC23IP, SELENOI, SEMA3C, SGTA, SHROOM3, SINHCAF, SIRAL2, SKA3, SKP1, SLC16A9, SLC19A2, SLC20A2, SLC22A5, SLC25A15, SLC25A17, SLC25A19, SLC25A25, SLC25A33, SLC25A38, SLC25A4, SLC27A2,
SLC29A2, SLC46A1, SLC6A8, SLC7A1, SLC7A11, SLC7A6, SLC9A7, SLCO4A1, SMARCC1, SMC1A, SMC3, SMG5, SMIM13, SMIM15, SMIM30, SMYD5, SNRNP27, SNRPA1, SNRPD3, SNRPF, SNRPG, SNRPGP15, SNX8, SORT1, SOX9,
SPAG1, SPINT2, SPRTN, SQLE, SRP19, SRP9, SRSF1, SRSF11, SRSF6, SSB, SSBP1, SSR3, ST6GALNAC5, STAG1, STC2, STK35, STK38, STK4, STK40, STRAP, SULT1E1, SUPV3L1, SVIP, SYDE2, SZRD1,
TAB2, TAF1A, TAF2, TARS1, TASOR2, TBC1D14, TBC1D24, TBC1D30, TCOF1, TDG, TENT4B, TENT5B, TFAM, TFB2M, TFCP2, TFRC, TGDS, THBS1, TIAM1, TIMCC, TIMM10B, TIMM13, TIMM44, TIMM50, TLCD4,
TMA7, TMA7B, TMBIM6, TMC5, TMED9, TMEM106C, TMEM126B, TMEM138, TMEM150A, TMEM156, TMEM182, TMEM183A, TMEM183BP, TMEM184A, TMEM201, TMEM25, TMEM38A, TMEM39A, TMEM45A, TMEM64, TMPPE, TMX2, TNPO2, TNPO3, TPD52,
TPM2, TRAP1, TRIM44, TRIP13, TRMT11, TSN, TSR2, TTL, TTLL4, TUBE1, TUFT1, TUG1, TWNK, TXLNG, TXNL1, TXNL4B, TXNRD1, TYW3, UBA2, UBE2S, UBE3C, UBE4A, UBE4B, UBFD1, UBQLN1,
UFM1, UIMC1, UNG, UPF1, UQCC3, URB2, UROS, USP38, USP53, UTP11, UTP18, UTP20, UTP3, VDAC2, VEZT, VMA12, VPS13A, VPS37B, WDCP, WDR3, WDR36, WDR43, WDR77, WRN, WWC1,
XBP1, XPO6, XPOT, XRCC2, XRCC3, XXYLT1, YARS1, YBX3, YDJC, YRDC, YTHDF1, YTHDF2, YWHAQ, ZBTB39, ZC3H12C, ZC3H15, ZC3H8, ZDHHC17, ZFAND1, ZKSCAN5, ZMAT2, ZMYM4, ZNF146, ZNF281, ZNF473,
ZNF48, ZNF639, ZNF664, ZNF770, ZNG1A, ZNG1B, ZNG1C, ZNG1E, ZNG1F, ZNHIT3, ZRANB1, ZSCAN12, ZZZ3

Study: PMC10319845
